GO term: chloride channel activity
Species: Homo sapiens
Database: Gene Ontology annotations
Description: Enables the energy-independent facilitated diffusion of a chloride ion through a transmembrane aqueous pore or channel.
Identifier: GO:0005254
Parent terms: is a monoatomic anion channel activity; is a chloride transmembrane transporter activity
Child terms with annotated genes: intracellularly calcium-gated chloride channel activity (18); voltage-gated chloride channel activity (11); intracellularly ATP-gated chloride channel activity (1); extracellularly glutamate-gated chloride channel activity (2); extracellularly glycine-gated chloride channel activity (4); GABA-gated chloride ion channel activity (16); glycine-gated chloride ion channel activity (2); pH-gated chloride channel activity (2); volume-sensitive chloride channel activity (5)
Aspect: molecular function
Evidence codes: IBA biological aspect of ancestor; IDA direct assay; IEA electronic annotation; IMP mutant phenotype; IPI physical interaction; ISS sequence or structural similarity; NAS non-traceable author statement; TAS traceable author statement

Genes annotated directly (33):
- ANO1 (anoctamin 1): enables, IMP (occurs in type B pancreatic cell) PMID:24885604; IMP PMID:28963502; IDA PMID:32487539; TAS; 1 more
- APOL1 (apolipoprotein L1): enables, IDA PMID:16020735
- BEST1 (bestrophin 1): contributes to, IDA PMID:17003041 | enables, IDA PMID:17003041; TAS; IEA
- BEST2 (bestrophin 2): contributes to, ISS | enables, IDA PMID:18400985; IEA; IBA
- BEST3 (bestrophin 3): enables, IEA; IBA
- BEST4 (bestrophin 4): enables, IDA PMID:18400985; IEA; IBA
- BSND (barttin CLCNK type accessory subunit beta): contributes to, ISS; IEA
- CFTR (CF transmembrane conductance regulator): enables, IDA PMID:11524016; IDA PMID:11707463; IDA PMID:15010471; IDA PMID:18570918; 6 more
- CLCA1 (chloride channel accessory 1): enables, TAS PMID:9828122; IEA
- CLCA2 (chloride channel accessory 2): enables, TAS PMID:10362588; IEA
- CLCA4 (chloride channel accessory 4): enables, TAS PMID:10437792; IEA
- CLCC1 (chloride channel CLIC like 1): enables, IDA PMID:37142673; IBA; IEA
- CLCN3 (Cl-/H+ antiporter 3): enables, IDA PMID:11274166; TAS PMID:12471024; IBA; IEA
- CLCN4 (Cl-/H+ antiporter 4): enables, IDA PMID:10564087; IBA; IEA
- CLCN7 (Cl-/H+ antiporter 7): enables, TAS PMID:8543009; IBA
- CLCNKA (chloride voltage-gated channel Ka): enables, IDA PMID:12111250; IEA
- CLCNKB (chloride voltage-gated channel Kb): enables, IDA PMID:12111250; IEA
- CLIC1 (CLIC family member 1): enables, IDA PMID:9139710; IBA
- CLIC2 (CLIC family member 2): enables, TAS PMID:9339381; IEA; IBA
- CLIC3 (CLIC family member 3): enables, IMP PMID:9880541; IBA
- CLIC4 (CLIC family member 4): enables, TAS PMID:9295337; IBA
- CLIC6 (CLIC family member 6): enables, IDA PMID:37838179
- FXYD3 (FXYD domain containing ion transport regulator 3): enables, TAS PMID:7836447
- GABRB2 (gamma-aminobutyric acid type A receptor subunit beta2): enables, ISS
- MFSD8 (major facilitator superfamily domain containing 8): enables, IDA PMID:34910516; IBA; IEA
- OCA2 (OCA2 melanosomal transmembrane protein): enables, IDA (occurs in melanosome) PMID:25513726
- SLC17A6 (solute carrier family 17 member 6): enables, ISS
- SLC1A4 (solute carrier family 1 member 4): enables, IDA PMID:8910405
- SLC26A7 (solute carrier family 26 member 7): enables, IDA PMID:11834742; TAS; IEA
- SLC26A8 (solute carrier family 26 member 8): enables, IDA PMID:11834742
- SLC26A9 (solute carrier family 26 member 9): enables, IDA PMID:17673510; IDA PMID:18769029; IDA PMID:19289574; IDA PMID:20658517; 3 more
- TTYH1 (tweety family member 1): enables, TAS
- TTYH3 (tweety family member 3): enables, IMP PMID:15010458; TAS

Genes annotated directly: enables, TAS; IEA (9):
ANO10 ANO2 ANO3 ANO4 ANO5 ANO6 ANO7 ANO8 ANO9

Genes annotated directly: enables, IEA (4):
CHGB GABRG3 CLCN5 GABRB3

Genes annotated directly: enables, ISS; IEA (4):
- SLC17A7 (solute carrier family 17 member 7)
- GABRG2 (gamma-aminobutyric acid type A receptor subunit gamma2)
- SLC17A8 (solute carrier family 17 member 8)
- SLC26A11 (solute carrier family 26 member 11)

Shown not to apply (3):
- TTYH1 : enables, IDA PMID:34385445
- TTYH2 (tweety family member 2)
- TTYH3 : enables, IDA PMID:34385445

Complexes and other annotated entities (18):
- GABA-A receptor, alpha-5/beta-3 complex: enables, NAS PMID:30140029
- GABA-A receptor, alpha1-alpha2-beta1-beta2-gamma2: enables, NAS PMID:29950725
- GABA-A receptor, alpha1-alpha2-beta2-beta3-gamma2: enables, NAS PMID:29950725
- GABA-A receptor, alpha1-alpha2-beta2-gamma2: enables, NAS PMID:29950725
- GABA-A receptor, alpha1-alpha2-beta3-gamma2: enables, NAS PMID:29950725
- GABA-A receptor, alpha1-alpha3-beta2-gamma2: enables, NAS PMID:29950725
- GABA-A receptor, alpha1-beta1-beta2-gamma2: enables, NAS PMID:29950725
- GABA-A receptor, alpha1-beta2-beta3-gamma2: enables, NAS PMID:29950725
- GABA-A receptor, alpha1-beta2-delta: enables, NAS PMID:19766404
- GABA-A receptor, alpha1-beta2-gamma2: enables, IDA PMID:29950725
- GABA-A receptor, alpha1-beta3 complex: enables, IDA PMID:35140402
- GABA-A receptor, alpha1-beta3-gamma2: enables, IDA PMID:30602789
- GABA-A receptor, alpha3-beta3-theta: enables, NAS PMID:34417930
- GABA-A receptor, alpha4-beta3-delta: enables, IPI PMID:35355020
- GABA-A receptor, alpha6-beta2-delta: enables, NAS PMID:28528665
- GABA-A receptor, alpha6-beta3-gamma2: enables, NAS PMID:34417930
- GABA-A receptor, beta3-delta complex: enables, IDA PMID:35355020
- GABA-A receptor, beta3-gamma2 complex: enables, IDA PMID:35355020

Further genes annotated to more specific terms (24):
AQP6 CLCN1 CLCN2 CLCN6 GABRA1 GABRA2 GABRA3 GABRA5 GABRB1 GABRD GABRE GABRP GABRQ GABRR1 GABRR2 GABRR3 GLRA1 GLRA2 GLRA3 GLRB PACC1 SLC1A7 TMC4 TTYH2
